# ZNF468 (zinc finger protein 468)

Organism: Homo sapiens
Source: ChEA3 tissue library, circulatory
Content: genes co-expressed with the factor in samples of this tissue

Co-expressed genes (300):
CTD-2583A14.10 RP11-680E19.1 HARBI1 IL12B RP11-428G5.7 CDK7P1 MTFMT UTP15 RP11-266I3.1 HNRNPKP3 RPL21P127 PPP1R27 DPPA2 SPATA31C1 CTD-2290C23.2 CDH17 ZNF543 ACTG1P21 RAP2B APOF SLC19A4P DUS4L ODAPH PRLHR RP11-889L3.1
GEMIN2 ARL5C RP1-34L19.1 TM4SF20 GCNT7 CYP4F62P RPL7P32 SLC10A1 OSTCP1 TPTE2P6 RP11-15H20.8 FAM9B OTUD6A RP11-12M9.4 RP5-961K14.2 AC004692.5 MIOS CTD-2515H24.1 RP11-428P16.3 AC002310.17 RPL31P58 CLEC4C AGBL2 CTD-2192J16.17 SEC14L3
RPL21P121 GPR61 CRB2 NPM1P11 AC136616.1 USP12PX PP2D1 SETP9 LGSN BUB1B-PAK6 ZNF726 GLRA1 GSTT4 RP11-244N20.7 CTD-2325K12.1 SLC25A51P3 CTD-2060C23.1 SCGB2A2 HSPB9 SETP16 RP11-40G16.1 ARL6IP1P1 RP11-244J10.1 RP11-613F7.1 KHDRBS2
SUMO1P2 RBMY2FP CDC42P4 PAK5 TUNAR AL356289.1 MTND1P10 RP11-290L1.4 TUBAP2 BMS1P13 VAX1 CBX1P1 HOATZ LRTM3 C20orf144 AL590762.6 CDC42P3 TMEM150B RP11-8J23.1 BMS1P11 RP11-324H7.1 ZNF28 RP11-255B23.1 CTD-3105H18.14 FOXI2
BMS1P9 CTC-512J14.7 FSCN1P1 RAB39A RP11-292B8.2 RUNDC3B KNG1 FERP1 GPX1P2 LANCL3 RPL7P20 PAICSP1 TERB2 AC009065.1 MTND6P3 RPS11P6 AC018463.4 NUTF2P2 SETP4 ZNF962P GRM6 RPSAP26 RP11-350G24.2 NBEAP1 RAB6D
DLK2 ZNF624 ARHGAP42P4 OR1AB1P RP11-43P5.1 STX1B TRIM59 NANOGP1 GALNT9 RP11-849F2.10 ZNF90P3 ADARB2 ACTBP11 ACTBP8 ACTBP7 TBP CFAP206 CDC27P1 PCSK2 USP29 AC129778.2 SHC1P2 PRELID3B CPHL1P KCNIP4
RLIMP2 AC016582.2 PAK1IP1 WNK3 AC069542.1 AC083899.1 AC138517.6 TMEM169 ACTBP9 AC069282.6 MTND4P30 ESRRB ZFP2 HSD17B13 SLC35D4 SIGLEC14 RBBP5 TFR2 RPS12P26 RP11-270M14.1 CCDC126 CCNI2 APOBEC3A NKPD1 RNF2
NPAP1P2 TCAM1P COA6 LRRD1 SPICE1 NOL9 AGBL3 RAB2B DMRTA1 RAG1 CDKAL1 RP11-730G20.2 PPAT PPP2R2C TAFA2 ZNF280C TMPPE SMU1 RP11-365F18.3 C19orf67 UNC79 MYNN ZNF614 BAG5 ASXL3
METTL21EP NUDT19 TIMM22 CTD-2561J22.2 SHISA2 ZNF570 CFAP107 SPC24 CRIPTO SRCIN1 GTF2E1 C9orf43 TTC5 NF2 FAM110B BOLA2P2 ABRAXAS2 ZBED8L RNF222 CTB-134H23.3 FFAR4 PEX11A CTC-359D24.3 MOCS3 AMD1P4
TNFRSF13C RP11-451G4.2 COIL TXNL4B ERICH3 GOLGA6L6 GP2 LRRIQ1 CTC-543D15.1 CYP8B1 MAGIX RP11-24B13.2 CEP44 RP11-730A19.5 CEPT1 AC008132.13 DNAJB7 PTK6 IQCK SPATA4 AC025335.1 PCGF6 RP11-333E13.4 DNAJA2 WNT7B
HAUS5 EIF5AL1 ARL14EP TMEM209 FAM120AOS POTEI ZNF790 ZNF649 IMPA1 FAR2P1 MED12L CMTR2 DDX52 WDCP FDXACB1 EIF4E SRPRB TPTE2P2 NUFIP1P1 CHST9 TRAPPC13 SYT16 PCDHB11 MSANTD1 NCR1
MTCO1P53 PRSS8 AIRIM RP11-462B18.1 CAPN12 NKX3-1 TMX2P1 EIF2S1 TATDN3 ULK4 TTLL2 AJAP1 CEP76 TDRD12 OR7E162P RGS16 RPL23AP87 EAF1 PCDHA10 PGCKA1 FAM234B ZNF286B ZNF285 CIBAR1P2 LRTM1
